fructose 1,6-bisphosphate 1-phosphatase activity
Rattus norvegicus, Gene Ontology annotations

Catalysis of the reaction: D-fructose 1,6-bisphosphate + H2O = D-fructose 6-phosphate + phosphate.

Identifier: GO:0042132
Parent terms: is a sugar-phosphatase activity
Aspect: molecular function
Evidence codes: EXP inferred from experiment; IBA biological aspect of ancestor; IDA direct assay; IEA electronic annotation; ISO sequence orthology; TAS traceable author statement

Genes annotated directly (2):
- Fbp1 (fructose-bisphosphatase 1): enables, IDA PMID:11440903; EXP PMID:1313010; IDA PMID:14342527; IDA PMID:1834654; 5 more
- Fbp2 (fructose-bisphosphatase 2): enables, IDA PMID:11440903; IDA PMID:4353083; IDA PMID:8570009; IEA; 1 more
